Wide Cranial Sutures MP:0030029
Mus musculus, Enrichr library MGI Mammalian Phenotype Level 4 2024

Set type: genes associated with a phenotype
Resource: http://www.informatics.jax.org/

Genes (16):
- Prkra (protein kinase, interferon inducible double stranded RNA dependent activator)
- Arl6 (ADP-ribosylation factor-like 6)
- Runx2 (runt related transcription factor 2)
- Csgalnact1 (chondroitin sulfate N-acetylgalactosaminyltransferase 1)
- Ano6 (anoctamin 6)
- Dlx5 (distal-less homeobox 5)
- Ctsk (cathepsin K)
- Sox11 (SRY (sex determining region Y)-box 11)
- Hydin (HYDIN, axonemal central pair apparatus protein)
- Lmna (lamin A)
- Fgfr2 (fibroblast growth factor receptor 2)
- Thra (thyroid hormone receptor alpha)
- Hspg2 (perlecan (heparan sulfate proteoglycan 2))
- Rps6ka3 (ribosomal protein S6 kinase A3)
- Tmco1 (transmembrane and coiled-coil domains 1)
- Alkbh1 (alkB homolog 1, histone H2A dioxygenase)
